Glycogen synthase kinase-3 alpha (GSK-3A)
Therapeutic Target Database, successful target

Gene: GSK3A
Synonyms: Serine/threonineprotein kinase GSK3A; Serine/threonine-protein kinase GSK3A; Glycogen synthase kinase3 alpha; Glycogen synthase kinase 3; GSK3 alpha; GSK-3 alpha; GSK-3
Class: Kinase
EC number: EC 2.7.11.26
Function: Requires primed phosphorylation of the majority of its substrates. Contributes to insulin regulation of glycogen synthesis by phosphorylating and inhibiting GYS1 activity and hence glycogen synthesis. Regulates glycogen metabolism in liver, but not in muscle. May also mediate the development of insulin resistance by regulating activation of transcription factors. In Wnt signaling, regulates the level and transcriptional activity of nuclear CTNNB1/beta-catenin. Facilitates amyloid precursor protein (APP) processing and the generation of APP-derived amyloid plaques found in Alzheimer disease. May be involved in the regulation of replication in pancreatic beta-cells. Is necessary for the establishment of neuronal polarity and axon outgrowth. Through phosphorylation of the anti-apoptotic protein MCL1, may control cell apoptosis in response to growth factors deprivation. Acts as a regulator of autophagy by mediating phosphorylation of KAT5/TIP60 under starvation conditions, leading to activate KAT5/TIP60 acetyltransferase activity and promote acetylation of key autophagy regulators, such as ULK1 and RUBCNL/Pacer. Constitutively active protein kinase that acts as a negative regulator in the hormonal control of glucose homeostasis, Wnt signaling and regulation of transcription factors and microtubules, by phosphorylating and inactivating glycogen synthase (GYS1 or GYS2), CTNNB1/beta-catenin, APC and AXIN1.

Drugs by highest clinical status
Approved: Valproate (inhibitor)
Phase 2: LY2090314 (modulator); Lithium
Patented: PMID27828716-Compound-21 (inhibitor); Thiadiazolidindione derivative 2 (inhibitor); PMID27828716-Compound-18 (inhibitor); PMID27828716-Compound-BIO-acetoxime (inhibitor); Quinoline derivative 15 (inhibitor); Quinolinyl pyrazinyl urea derivative 1 (inhibitor); PMID27828716-Compound-19 (inhibitor); Spiroquinolone derivative 1 (inhibitor); Quinoline derivative 14 (inhibitor); Thiadiazolidindione derivative 3 (inhibitor); Pyrazolodihydropyridine derivative 1 (inhibitor); Indirubin derivative 2 (inhibitor); Maleimides derivative 3 (inhibitor); PMID27828716-Compound-17 (inhibitor); Pyrazole and benzimidazole derivative 1 (inhibitor); Maleimides derivative 1 (inhibitor); PMID27828716-Compound-20 (inhibitor); PMID27828716-Compound-16 (inhibitor); Thiadiazolidindione derivative 1 (inhibitor); Maleimides derivative 2; Quinolinyl pyrazinyl urea derivative 2 (inhibitor); PMID27828716-Compound-15 (inhibitor); N-naphtyl-N-benzylurea derivative 1 (inhibitor); Indazole derivative 6 (inhibitor); Tricyclic 5-quinolone derivative 1 (inhibitor); TDZD-8 (inhibitor); AR-A014418; CHIR-99021 (inhibitor); KENPAULLONE (inhibitor)
Investigative: AR-534 (inhibitor); Lithium chloride (inhibitor); SB216763 (inhibitor); Benzofuran-3-yl-(indol-3-yl)maleimides (inhibitor); 6-bromoindirubin-3-oxime (inhibitor)
